normal mitotic chromosome condensation
Schizosaccharomyces pombe, PomBase single-locus phenotype annotations

A cellular process phenotype observed in the vegetative growth phase of the life cycle in which mitotic chromosome condensation is normal (i.e. indistinguishable from wild type).

Identifier: FYPO:0004099
Synonyms: normal mitotic chromosome condensation during vegetative growth
Parent terms: is a normal cellular process during vegetative growth; is a DNA metabolism phenotype during vegetative growth

Genes whose perturbation gives this phenotype (14):
- bir1 (survivin Bir1): cut17-275 (amino_acid_mutation, Not assayed or wild type, microscopy) PMID:11554922
- cut1 (separase): cut1-206 (amino_acid_mutation, Not assayed or wild type, microscopy) PMID:7957061
- dis1 (TOG/XMAP215 microtubule plus end tracking polymerase Dis1): dis1+ (wild_type, Overexpression, cell growth assay) PMID:9078390
- klf1 (DNA-binding transcription factor, zf-fungal binuclear cluster type Klf1): klf1delta (deletion, microscopy) PMID:29735745
- pat10 (protein pat10): pat10delta (deletion, microscopy) PMID:29735745
- puc1 (G1 cyclin Puc1): puc1delta (deletion, microscopy) PMID:29735745
- pyp3 (protein tyrosine phosphatase Pyp3): pyp3delta (deletion, microscopy) PMID:29735745
- SPOM_SPAC1565.03 (uncharacterized protein): SPAC1565.03delta (deletion, microscopy) PMID:29735745
- SPOM_SPAC644.09 (pyridoxal phosphate homeostasis protein): SPAC644.09delta (deletion, microscopy) PMID:29735745
- SPOM_SPBC1652.02 (APC amino acid transporter): SPBC1652.02delta (deletion, microscopy) PMID:29735745
- SPOM_SPBC713.14C (uncharacterized protein): SPBC713.14cdelta (deletion, microscopy) PMID:29735745
- SPOM_SPBC887.16 (uncharacterized protein): SPBC887.16delta (deletion, microscopy) PMID:29735745
- SPOM_SPNCRNA.244 (ncRNA): SPNCRNA.244delta (deletion, microscopy) PMID:29735745
- zas1 (transcription regulator Zas1): zas1-1-289 (partial_amino_acid_deletion, Not assayed or wild type, microscopy) PMID:29735745
